PMC3735707 F3
Homo sapiens, Enrichr library PFOCR Pathways 2023

Study: PMC3735707
Set type: genes read from a pathway figure of a published paper
Resource: https://pfocr.wikipathways.org/

Genes (9):
AR, C2, CD2, KL, MOS, PGR, PTEN, SMC3, TK1
